LINC01856
Homo sapiens, Enrichr library lncHUB lncRNA Co-Expression

Set type: genes whose expression correlates most with the named gene across public RNA-seq samples
Resource: https://amp.pharm.mssm.edu/lnchub/

Genes (100):
- ADAMTS15 (ADAM metallopeptidase with thrombospondin type 1 motif 15)
- AFF3 (ALF transcription elongation factor 3)
- AR (androgen receptor)
- ASB13 (ankyrin repeat and SOCS box containing 13)
- ATOSA (atos homolog A)
- BTRC (beta-transducin repeat containing E3 ubiquitin protein ligase)
- C17orf58 (chromosome 17 open reading frame 58)
- C1orf21 (chromosome 1 open reading frame 21)
- C1orf226 (chromosome 1 open reading frame 226)
- C5AR2 (complement C5a receptor 2)
- CACNG4 (calcium voltage-gated channel auxiliary subunit gamma 4)
- CASD1 (CAS1 domain sialic acid O acetyltransferase 1)
- CCDC74B (coiled-coil domain containing 74B)
- CEP15 (centrosomal protein 15)
- CERS6 (ceramide synthase 6)
- CIB3 (calcium and integrin binding family member 3)
- CLPSL2 (colipase like 2)
- CLSTN2 (calsyntenin 2)
- CST9 (cystatin 9)
- CST9L (cystatin 9 like)
- CT62 (cancer/testis associated 62)
- CXCL14 (C-X-C motif chemokine ligand 14)
- DCAF10 (DDB1 and CUL4 associated factor 10)
- DEGS2 (delta 4-desaturase, sphingolipid 2)
- DNAJC12 (DnaJ heat shock protein family (Hsp40) member C12)
- EFHD1 (EF-hand domain family member D1)
- ELOVL5 (ELOVL fatty acid elongase 5)
- ESR1 (estrogen receptor 1)
- EVL (Enah/Vasp-like)
- FAM161B (FAM161 centrosomal protein B)
- FAM241A (family with sequence similarity 241 member A)
- FGD3 (FYVE, RhoGEF and PH domain containing 3)
- FOXA1 (forkhead box A1)
- FSIP1 (fibrous sheath interacting protein 1)
- GALNT16 (polypeptide N-acetylgalactosaminyltransferase 16)
- GALNT6 (polypeptide N-acetylgalactosaminyltransferase 6)
- GATA3 (GATA binding protein 3)
- GFRA1 (GDNF family receptor alpha 1)
- GLI3 (GLI family zinc finger 3)
- HCAR1 (hydroxycarboxylic acid receptor 1)
- IL6ST (interleukin 6 cytokine family signal transducer)
- IRX5 (iroquois homeobox 5)
- KCTD3 (potassium channel tetramerization domain containing 3)
- KDM4B (lysine demethylase 4B)
- KIAA0040 (KIAA0040)
- KLHDC7A (kelch domain containing 7A)
- KLHL1 (kelch like family member 1)
- LDLRAD3 (low density lipoprotein receptor class A domain containing 3)
- LDLRAD4 (low density lipoprotein receptor class A domain containing 4)
- LMX1B (LIM homeobox transcription factor 1 beta)
- LYPD6 (LY6/PLAUR domain containing 6)
- MAGED2 (MAGE family member D2)
- MINAR2 (membrane integral NOTCH2 associated receptor 2)
- MRTFB (myocardin related transcription factor B)
- N4BP3 (NEDD4 binding protein 3)
- NBPF4 (NBPF member 4)
- NBPF6 (NBPF member 6)
- NKAIN1 (sodium/potassium transporting ATPase interacting 1)
- PDCD4 (programmed cell death 4)
- PPM1J (protein phosphatase, Mg2+/Mn2+ dependent 1J)
- PREX1 (phosphatidylinositol-3,4,5-trisphosphate dependent Rac exchange factor 1)
- PRLR (prolactin receptor)
- PTPRT (protein tyrosine phosphatase receptor type T)
- RAB30 (RAB30, member RAS oncogene family)
- RAB6C (RAB6C, member RAS oncogene family)
- RABEP1 (rabaptin, RAB GTPase binding effector protein 1)
- RERG (RAS like estrogen regulated growth inhibitor)
- RTN4RL1 (reticulon 4 receptor like 1)
- RUNDC1 (RUN domain containing 1)
- SCUBE2 (signal peptide, CUB domain and EGF like domain containing 2)
- SEC14L2 (SEC14 like lipid binding 2)
- SH3BGRL (SH3 domain binding glutamate rich protein like)
- SIAH2 (siah E3 ubiquitin protein ligase 2)
- SIDT1 (SID1 transmembrane family member 1)
- SLC35D4 (solute carrier family 35 member D4)
- SRARP (steroid receptor associated and regulated protein)
- ST8SIA6 (ST8 alpha-N-acetyl-neuraminide alpha-2,8-sialyltransferase 6)
- STC2 (stanniocalcin 2)
- SUSD3 (sushi domain containing 3)
- SYT9 (synaptotagmin 9)
- TBC1D9 (TBC1 domain family member 9)
- TCEAL4 (transcription elongation factor A like 4)
- TDRD5 (tudor domain containing 5)
- TFAP2B (transcription factor AP-2 beta)
- TLE3 (TLE family member 3, transcriptional corepressor)
- TMEM25 (transmembrane protein 25)
- TMEM26 (transmembrane protein 26)
- TPRG1 (tumor protein p63 regulated 1)
- TRIM3 (tripartite motif containing 3)
- TRIM45 (tripartite motif containing 45)
- TRPS1 (transcriptional repressor GATA binding 1)
- TTC39A (tetratricopeptide repeat domain 39A)
- XBP1 (X-box binding protein 1)
- ZBTB18 (zinc finger and BTB domain containing 18)
- ZNF396 (zinc finger protein 396)
- ZNF497 (zinc finger protein 497)
- ZNF552 (zinc finger protein 552)
- ZNF652 (zinc finger protein 652)
- ZNF776 (zinc finger protein 776)
- ZNG1E (Zn regulated GTPase metalloprotein activator 1E)
